# growth factor dependent regulation of skeletal muscle satellite cell proliferation (GO:0014843)

Organism: Homo sapiens
Source: miEAA, GO Annotations indirect mature

microRNAs (103):
- hsa-miR-26b-3p
- hsa-miR-607
- hsa-miR-4670-3p
- hsa-miR-1284
- hsa-miR-708-3p
- hsa-miR-6504-3p
- hsa-miR-6831-5p
- hsa-miR-4310
- hsa-miR-302a-5p
- hsa-miR-424-5p
- hsa-miR-562
- hsa-miR-497-5p
- hsa-miR-4789-3p
- hsa-miR-4659a-3p
- hsa-miR-577
- hsa-miR-759
- hsa-miR-363-3p
- hsa-miR-195-5p
- hsa-miR-4668-5p
- hsa-miR-548p
- hsa-miR-376b-3p
- hsa-miR-199b-3p
- hsa-miR-5697
- hsa-miR-205-3p
- hsa-miR-1468-3p
- hsa-miR-936
- hsa-miR-215-5p
- hsa-miR-7157-5p
- hsa-miR-6733-5p
- hsa-miR-376a-3p
- hsa-miR-6513-5p
- hsa-miR-4291
- hsa-miR-155-5p
- hsa-miR-4524a-5p
- hsa-miR-5688
- hsa-miR-32-5p
- hsa-miR-3913-5p
- hsa-miR-5003-3p
- hsa-miR-101-3p
- hsa-miR-6838-5p
- hsa-miR-450a-1-3p
- hsa-miR-15b-5p
- hsa-miR-152-5p
- hsa-miR-103a-3p
- hsa-miR-222-5p
- hsa-miR-4659b-3p
- hsa-miR-582-5p
- hsa-miR-6853-3p
- hsa-miR-5695
- hsa-miR-3129-5p
- hsa-miR-7109-3p
- hsa-miR-503-5p
- hsa-miR-144-3p
- hsa-miR-4524b-5p
- hsa-miR-3927-3p
- hsa-miR-887-5p
- hsa-miR-1206
- hsa-miR-627-3p
- hsa-miR-3153
- hsa-miR-6739-5p
- hsa-miR-892c-5p
- hsa-miR-6074
- hsa-miR-495-3p
- hsa-miR-2278
- hsa-miR-3148
- hsa-miR-548c-3p
- hsa-miR-451b
- hsa-miR-16-5p
- hsa-miR-196a-3p
- hsa-miR-3529-3p
- hsa-miR-192-5p
- hsa-miR-4643
- hsa-miR-3686
- hsa-miR-3122
- hsa-miR-199a-3p
- hsa-miR-186-5p
- hsa-miR-506-5p
- hsa-miR-107
- hsa-miR-4729
- hsa-miR-5589-3p
- hsa-miR-3691-3p
- hsa-miR-367-3p
- hsa-miR-92a-3p
- hsa-miR-203a-3p
- hsa-miR-7-2-3p
- hsa-miR-7-1-3p
- hsa-miR-1976
- hsa-miR-1305
- hsa-miR-152-3p
- hsa-miR-3671
- hsa-miR-140-5p
- hsa-miR-181c-3p
- hsa-miR-3935
- hsa-miR-1276
- hsa-miR-646
- hsa-miR-195-3p
- hsa-miR-25-3p
- hsa-miR-92b-3p
- hsa-miR-466
- hsa-miR-545-3p
- hsa-miR-132-3p
- hsa-miR-15a-5p
- hsa-miR-600
